Transcription factor: ZNF263 (zinc finger protein 263)
Species: Homo sapiens
Database: ChEA3 tissue library, other lower GI
Content: genes co-expressed with the factor in samples of this tissue

Co-expressed genes (300):
DDX42, ZNF740, NCOA5, ZNF783, CHTF8, DCAF8, KHNYN, ASXL1, PAN2, PLCG1, KDM3B, KDM5C, ATG16L1, GTF2IP4, WASH5P, WDR6, ACIN1, HNRNPUL2-BSCL2, SEC24C, RAF1, SNX1, POLG, IST1, CTDSP2, INTS3,
COL4A5, LAMB1, TRPC4AP, OR13E1P, ATXN1L, DIDO1, PRPF8, ERLIN1, RPA1, RP11-572P18.1, HNRNPL, HARS2, ADH5, USF1, MMS19, SEPTIN8, NINL, NPIPA1, SUN1, LRIG1, CUL4A, HSPA8, GCN1, HSP90AB1, MTMR4,
KDM1A, BCL2L2, KANSL3, CPSF7, TSC1, SNRNP200, CDK5RAP3, UBA1, JAK1, DDX23, OSBP, ERCC3, ADAR, CALCOCO1, MOAP1, ZNF862, PARP6, SF3B3, CUL7, HERC2P2, PPM1M, CRKL, PEX5, PBX2, SRRM2,
WDR33, KB-1269D1.8, SLC39A7, ZBTB40, PIGG, CTNND1, HNRNPC, CELF1, HNRNPF, PITRM1, PNMA1, STAT5B, WDR82, CYFIP1, QRICH1, PI4KA, PEX19, MAU2, RPL23AP42, PRRC2B, RTL6, SUGP2, SLC35E2B, MCM3AP, DHX38,
LARP1, ELP1, SENP3, ADD1, UNC13B, RPL4, CICP3, PDIA6, CMTR1, ZNF266, RP11-735A19.3, CTNNA1, DDX39B, SETDB1, DHX9, ATP11A, MKRN1, HECTD4, TSPOAP1, BLTP2, GABBR1, PRDM4, UBE2Q1, HNRNPA1, LDB1,
DLG5, DENND5A, EEF2, MBTPS1, ECPAS, CASC3, EIF3L, ACACA, GORASP1, TSC22D1, SRPRA, USP22, BSDC1, MAST2, EZH1, TATDN2, STK36, ANAPC2, KAT2A, NUP98, YWHAH, USP19, MAPK1, EEF1A1, JAG1,
CBX2, ARHGEF7, DOCK9, PPP4R1, TUB, COPG1, MCCC2, MBD1, MATCAP1, TMBIM6, STAT2, MAT2A, PFKM, HMGXB3, ZNF436, COPB2, ZNF592, RBM33, MTMR3, CRAMP1, BTN2A1, COPA, ARHGAP17, OBSCN, CCAR2,
EIF3B, UBFD1, KDM3A, CAD, STRADA, ADNP, POLR3E, UBE2Z, AL513122.1, FAM156A, IARS2, SMG8, RBM5, AC138969.4, RP11-1212A22.4, APH1A, RSAD1, NUP188, EXOC7, CS, RP11-434D2.10, STX16, TMEM248, GSE1, COG4,
TRAPPC10, RGL1, MAP3K12, NEO1, DLST, MLLT6, SRSF9, CDC42SE1, RP11-22B23.2, TBC1D16, SOCS7, PHC1, SMG7, INPP5E, XPNPEP1, RUSF1, GANAB, FAM168A, CCT5, NSUN2, FAM86MP, AKAP8L, DDX47, EXT2, FKBP15,
CTNNB1, KMT2D, ISY1-RAB43, EWSR1, CCNL2, ZNF384, PPL, GID8, SNRNP70, ASAP3, MAML1, HDLBP, MAPK14, MDH1, RPL9P8, ZC3H7B, ARHGEF17, CNOT12, BTRC, RABGAP1, LENG8, KDM2A, RPN2, ARHGEF5, GTPBP2,
WDR11, EIF4EBP2, EIF4G1, CDK9, FRAS1, TENT4A, EIF2AK1, NEK9, TCP1, RP1-300I2.2, UBR7, ATXN7L3B, OR7E154P, MAN2C1, EIF4EBP1P1, KIDINS220, NFE2L1, SMARCA2, DCAF5, TPT1, TMEM131, NISCH, RBBP7, TRANK1, SIN3B,
RPL3, CHD3, BRD1, CUL1, RCOR1, AHSA2P, PTPRA, PREP, AMBRA1, TCF20, ILF2, LRIG3, HTATSF1, RAPGEF2, ATXN10, INPPL1, SYNGAP1, VCP, TTLL3, NBR1, CTTN, WDR1, CDC16, RP1-130G2.1, MCMBP
